GOBP_GLYCERALDEHYDE_3_PHOSPHATE_METABOLIC_PROCESS
Homo sapiens, MSigDB 2026.2.Hs, GO biological process

glyceraldehyde-3-phosphate metabolic process

Exact source: GO:0019682

Members (9):
- SLC25A10 (solute carrier family 25 member 10)
- TPI1 (triosephosphate isomerase 1)
- PCK1 (phosphoenolpyruvate carboxykinase 1)
- RPE (ribulose-5-phosphate-3-epimerase)
- RPEL1 (ribulose-5-phosphate-3-epimerase like 1)
- RPIA (ribose 5-phosphate isomerase A)
- TALDO1 (transaldolase 1)
- TKT (transketolase)
- SHPK (sedoheptulokinase)
